Organism: Homo sapiens
Source: CellMarker 2.0
Tissue: Umbilical cord blood
Condition: normal

Marker genes (2):
- CD3: experiment (PMID 33119742)
- CD8A (CD8 subunit alpha): reported as CD8; experiment (PMID 33119742)

Cell type: Cytotoxic T cell, Umbilical cord blood
Cell Ontology: CL:0000910
Papers: Predicting single-cell gene expression profiles of imaging flow cytometry data with machine learning. Nucleic acids research 2020 (PMID 33119742)
